# JRKL-AS1

Organism: Homo sapiens
Source: Enrichr library lncHUB lncRNA Co-Expression
Set type: genes whose expression correlates most with the named gene across public RNA-seq samples
Resource: https://amp.pharm.mssm.edu/lnchub/

Genes (100):
- DPY30 (dpy-30 histone methyltransferase complex regulatory subunit)
- PLEKHG4B (pleckstrin homology and RhoGEF domain containing G4B)
- PMF1 (polyamine modulated factor 1)
- BEND3 (BEN domain containing 3)
- UCP2 (uncoupling protein 2)
- CLK2 (CDC like kinase 2)
- ATP6V1C2 (ATPase H+ transporting V1 subunit C2)
- TMEM14B (transmembrane protein 14B)
- PRCC (proline rich mitotic checkpoint control factor)
- COPS7B (COP9 signalosome subunit 7B)
- TEAD2 (TEA domain transcription factor 2)
- STK36 (serine/threonine kinase 36)
- TRIM39-RPP21 (TRIM39-RPP21 readthrough)
- SCNM1 (sodium channel modifier 1)
- EFNA4 (ephrin A4)
- NUDT17 (nudix hydrolase 17)
- TROAP (trophinin associated protein)
- CRTC2 (CREB regulated transcription coactivator 2)
- NDUFS8 (NADH:ubiquinone oxidoreductase core subunit S8)
- TXNDC12 (thioredoxin domain containing 12)
- RHEB (Ras homolog, mTORC1 binding)
- FLAD1 (flavin adenine dinucleotide synthetase 1)
- JTB (jumping translocation breakpoint)
- USP21 (ubiquitin specific peptidase 21)
- SHARPIN (SHANK associated RH domain interactor)
- KCNK15 (potassium two pore domain channel subfamily K member 15)
- SMKR1 (small lysine rich protein 1)
- ATN1 (atrophin 1)
- SPINDOC (spindlin interactor and repressor of chromatin binding)
- FAM90A1 (family with sequence similarity 90 member A1)
- WT1 (WT1 transcription factor)
- ZNF90 (zinc finger protein 90)
- MRPL3 (mitochondrial ribosomal protein L3)
- PSENEN (presenilin enhancer, gamma-secretase subunit)
- KLHL14 (kelch like family member 14)
- AGBL5 (AGBL carboxypeptidase 5)
- MLF2 (myeloid leukemia factor 2)
- ZNF467 (zinc finger protein 467)
- MRPS21 (mitochondrial ribosomal protein S21)
- SETDB1 (SET domain bifurcated histone lysine methyltransferase 1)
- C2orf68 (chromosome 2 open reading frame 68)
- SVOPL (SVOP like)
- SINHCAF (SIN3-HDAC complex associated factor)
- CHTOP (chromatin target of PRMT1)
- VPS72 (vacuolar protein sorting 72 homolog)
- POLR2I (RNA polymerase II subunit I)
- FOLR1 (folate receptor alpha)
- KRTCAP2 (keratinocyte associated protein 2)
- CAMKMT (calmodulin-lysine N-methyltransferase)
- NR2F6 (nuclear receptor subfamily 2 group F member 6)
- HOXB5 (homeobox B5)
- EPPIN (epididymal peptidase inhibitor)
- UBE2D2 (ubiquitin conjugating enzyme E2 D2)
- TIMCC (TIM double twin CX3C motif chaperone)
- CDK2AP2 (cyclin dependent kinase 2 associated protein 2)
- SOX17 (SRY-box transcription factor 17)
- TMA7 (translation machinery associated 7 homolog)
- GPR63 (G protein-coupled receptor 63)
- SF3B4 (splicing factor 3b subunit 4)
- TBX19 (T-box transcription factor 19)
- MEIS1 (Meis homeobox 1)
- TENT5D (terminal nucleotidyltransferase 5D)
- LYPD1 (LY6/PLAUR domain containing 1)
- MRPL9 (mitochondrial ribosomal protein L9)
- HIKESHI (heat shock protein nuclear import factor hikeshi)
- OST4 (oligosaccharyltransferase complex subunit 4, non-catalytic)
- POLR2J (RNA polymerase II subunit J)
- ADAMTS6 (ADAM metallopeptidase with thrombospondin type 1 motif 6)
- C1orf159 (chromosome 1 open reading frame 159)
- RPP21 (ribonuclease P subunit p21)
- GPR39 (G protein-coupled receptor 39)
- TMEM179B (transmembrane protein 179B)
- SLC29A2 (solute carrier family 29 member 2)
- PIP5K1A (phosphatidylinositol-4-phosphate 5-kinase type 1 alpha)
- ZNF503 (zinc finger protein 503)
- ZNF384 (zinc finger protein 384)
- RPP38 (ribonuclease P/MRP subunit p38)
- ZSCAN1 (zinc finger and SCAN domain containing 1)
- PMF1-BGLAP (PMF1-BGLAP readthrough)
- INTS3 (integrator complex subunit 3)
- RFXANK (regulatory factor X associated ankyrin containing protein)
- MATN2 (matrilin 2)
- MEX3A (mex-3 RNA binding family member A)
- BANF1 (barrier to autointegration nuclear assembly factor 1)
- ALG1L2 (ALG1 chitobiosyldiphosphodolichol beta-mannosyltransferase like 2)
- MTA1 (metastasis associated 1)
- PHKG2 (phosphorylase kinase catalytic subunit gamma 2)
- RHNO1 (RAD9-HUS1-RAD1 interacting nuclear orphan 1)
- CATSPERH (catsper channel auxiliary subunit eta)
- ZNF93 (zinc finger protein 93)
- ITFG2 (integrin alpha FG-GAP repeat containing 2)
- SMPDL3B (sphingomyelin phosphodiesterase acid like 3B)
- CRABP1 (cellular retinoic acid binding protein 1)
- TMEM223 (transmembrane protein 223)
- ALKBH6 (alkB homolog 6, nucleotide demethylase)
- DCST2 (DC-STAMP domain containing 2)
- ZFPL1 (zinc finger protein like 1)
- CNKSR1 (connector enhancer of kinase suppressor of Ras 1)
- TMEM9 (transmembrane protein 9)
- TMEM216 (transmembrane protein 216)
